GO term: regulation of mitotic cell cycle spindle assembly checkpoint
Species: Xenopus tropicalis
Database: Gene Ontology annotations
Description: Any process that modulates the rate, frequency, or extent of the mitotic cell cycle spindle assembly checkpoint, a cell cycle checkpoint that delays the metaphase/anaphase transition of a mitotic nuclear division until the spindle is correctly assembled and chromosomes are attached to the spindle.
Identifier: GO:0090266
Parent terms: is a regulation of mitotic nuclear division; is a regulation of mitotic sister chromatid separation; is a regulation of mitotic metaphase/anaphase transition; is a regulation of mitotic sister chromatid segregation; is a regulation of mitotic spindle checkpoint
Regulates: regulates mitotic spindle assembly checkpoint signaling
Child terms with annotated genes: positive regulation of mitotic cell cycle spindle assembly checkpoint (1)
Aspect: biological process
Evidence codes: IBA biological aspect of ancestor; IEA electronic annotation; ISS sequence or structural similarity

Genes annotated directly (3):
- anapc15 (anaphase promoting complex subunit 15): acts upstream of or within, IEA; ISS | involved in, IBA
- cdk5rap2 (CDK5 regulatory subunit associated protein 2): involved in, IBA
- lcmt1 (leucine carboxyl methyltransferase 1): involved in, IBA

Further genes annotated to more specific terms (1):
ndc80
